Compound: GNF-PF-3645
Species: Homo sapiens
Database: Probes & Drugs

Targets (16):
- GABRA1 (gamma-aminobutyric acid type A receptor subunit alpha1): biochemical pActivity 7.82
- GABRA2 (gamma-aminobutyric acid type A receptor subunit alpha2): biochemical pActivity 7.82
- GABRA3 (gamma-aminobutyric acid type A receptor subunit alpha3): biochemical pActivity 7.82
- GABRA4 (gamma-aminobutyric acid type A receptor subunit alpha4): biochemical pActivity 7.82
- GABRA5 (gamma-aminobutyric acid type A receptor subunit alpha5): biochemical pActivity 7.82
- GABRA6 (gamma-aminobutyric acid type A receptor subunit alpha6): biochemical pActivity 7.82
- GABRB1 (gamma-aminobutyric acid type A receptor subunit beta1): biochemical pActivity 7.82
- GABRB2 (gamma-aminobutyric acid type A receptor subunit beta2): biochemical pActivity 7.82
- GABRB3 (gamma-aminobutyric acid type A receptor subunit beta3): biochemical pActivity 7.82
- GABRD (gamma-aminobutyric acid type A receptor subunit delta): biochemical pActivity 7.82
- GABRE (gamma-aminobutyric acid type A receptor subunit epsilon): biochemical pActivity 7.82
- GABRG1 (gamma-aminobutyric acid type A receptor subunit gamma1): biochemical pActivity 7.82
- GABRG2 (gamma-aminobutyric acid type A receptor subunit gamma2): biochemical pActivity 7.82
- GABRG3 (gamma-aminobutyric acid type A receptor subunit gamma3): biochemical pActivity 7.82
- GABRP (gamma-aminobutyric acid type A receptor subunit pi): biochemical pActivity 7.82
- GABRQ (gamma-aminobutyric acid type A receptor subunit theta): biochemical pActivity 7.82
